Gene list: GOBP_GLYCEROL_CATABOLIC_PROCESS
Species: Mus musculus
Database: MSigDB 2026.2.Mm, GO biological process
Description: glycerol catabolic process
Exact source: GO:0019563

Members (5):
Gk5 Gpd2 Gk2 Tkfc Gk
